hindlimb interdigital region epithelium
Mus musculus, Alliance of Genome Resources curated wild-type expression

Identifier: EMAPA:32957
Parent terms: is a foot epithelium; part of hindlimb interdigital region
Aspect: anatomical structure

Genes expressed here (1):
- Meis2 (Meis homeobox 2): (TS21, RNA in situ) PMID:9337137
